Gene list: PL45
Species: Homo sapiens
Database: Harmonizome dataset Klijn et al., Nat. Biotechnol., 2015 Cell Line Gene Expression Profiles
Description: disease: ductal adenocarcinoma; same patient as Panc 10.05 cells (Cell Line Ontology, CLO_0008454)
Set type: cell line
Association: gene-cell line associations by differential expression of gene across cell lines
Measurement: gene expression by RNA-seq

High expression (630):
IFIT2, LOC728975, TRIM59, BRCA1, TYW1B, SPOP, SLC25A24, KIF20B, NPEPPS, NEDD1, RASA1, HROB, EEF1AKMT2, CDC14B, TJP1, STPG4, PTPN11, GPATCH8, PSME3, TMUB2, KAT7, GJC1, SAV1, PRKDC, PIGW,
SPTLC1, MIR4653, MAP2K1, DDX60, MIR1178, CTNNAL1, RRM1, PNPO, CFAP126, ZCCHC4, HMOX2, WDHD1, RBMS2, E2F8, RDM1, EME1, ANKRD40, ORMDL2, CDC27, WIPF2, NMT1, LRRC59, LIPA, ARAP2, RIF1,
YWHAZ, FAM120A, AZIN1, RACGAP1, LRRC57, FKTN, ERCC6L, TMA16, TMOD3, MYH16, NT5C2, EFTUD2, MCM4, KCNJ14, IFIT3, F3, EXPH5, SP2, DUSP14, SNAPC5, RFWD3, ASXL2, REEP3, PDK2, CYB5R5,
ZDHHC13, ARHGAP11A, ERLIN1, TTK, NANOS1, PACRGL, NR2F2, PROSER2, DLG1, OASL, LSM12, NBR1, PHB1, TENT4B, MED1, CHMP3, DCTD, TIPIN, ARHGAP42, IFIT1, TRIM8, ZNF367, PUM3, MRPL27, SMC5,
YTHDF3, AQR, NUP98, SMIM15, MTAP, RNF103-CHMP3, FTCDNL1, RNF39, PRIMPOL, MLX, SIX4, PALS1, GOSR1, NMRAL1, RPL13AP20, CHUK, MINDY2, SH3YL1, DHDH, ZNF468, NBN, TRIM33, DLG1-AS1, HAUS2, AP2B1,
UACA, TMEM245, CDK12, VCPIP1, ACP1, MAOA, CASC3, TUBG1, MTBP, DUSP10, TOPORS, BBS10, EPC2, INTS14, CCDC43, NF1, LARP4, CWC25, TMBIM6, ATXN2, RAB8A, INSIG2, STRN3, TGFA, BROX,
RALB, TMEM18, ALG6, NEK1, POLR1G, FGD6, ZNF845, KPNB1, LOC654841, KIFBP, FBXO28, PAICS, SLC35B1, ASNSD1, SNORA2C, STYX, FIRRM, BARD1, MAL2, FAM86JP, DCBLD2, STK3, HERC5, MYBL1, LASP1,
RAD23B, VTI1A, TAF1A, ATXN7L3, PDS5A, CFAP97, CMTM4, CGAS, ELOVL7, NOC3L, MRTFB, PALB2, MBOAT2, TMEM182, PIK3R4, TWF1, CACUL1, STYK1, ERBIN, KIF11, SLC22A20P, NCKAP1, GPRC5A, TRIM14, DTX2,
SEC23IP, IQGAP1, BTBD7, BUB1, CIT, NRDC, EMC2, MUC4, ZNF165, USP37, PROX2, CYSRT1, HIGD1B, CAST, ENC1, CENPU, HELLS, NAF1, MELK, PATL1, AGAP1, PICALM, TTC27, PRPF4, TLK1,
PKN2, HYLS1, HIF1AN, CIP2A, DNAJB1, ATE1, SIN3A, KRT18, NOP58, CTBP1-DT, CEP55, SLMAP, DNMBP, TRAPPC11, MESP1, SERPINB6, SPTY2D1, RPEL1, EMP1, UPK2, FLJ37035, ZC3HAV1, LCOR, SGK3, NUDCD1,
FANCM, MSL1, SH3RF1, IPO11, ZBTB32, MRPL19, SLBP, SNORD4B, DNA2, ARL13A, SMURF2, LRRC58, CNTLN, FBXO8, PRIM2, LOC283038, WNT3, CLMB, PSMB3, LMNB2, RNF141, CMA1, NPAT, ZNF75A, UBE2W,
SLC25A51, VEZT, MRPL15, ZNF644, CTNND1, C8orf44-SGK3, PDP1, TM9SF3, TBC1D22B, RUFY2, FLJ45513, POLM, DDX18, DYSF, SCAI, TLCD4, C2orf69, TEAD1, ZNF551, MISFA, MARCHF5, RIGI, SVIP, DTL, AHCTF1,
MTHFD1, CHD8, PRMT3, UNG, MEAK7, CCDC15, NSD2, EI24, DNAJC7, ZDHHC23, CD2AP, DEK, RNF111, MROH6, POLR2M, PCNX4, AHNAK, DCTN1-AS1, OAS3, EXOC6, ERCC8, LOC100130547, CDCA3, TMX2-CTNND1, UBE3A,
ATL2, LRRC42, FZD2, PLP2, CMTR2, TMEM170A, ITGA3, NOP14-AS1, PUS7L, SUZ12, ZNF28, CA13, PRPF40A, CLIP4, SMC3, AATF, SPIN1, CFLAR-AS1, PROSER2-AS1, EIPR1, INIP, PODXL, MTHFSD, SPTLC2, CWC22,
CNEP1R1, PSMD5, HERC6, NBPF14, SETD3, PEAR1, ABRAXAS2, BTF3L4, ABL2, AEBP2, AXL, ARIH1, DDIAS, ZNF318, SIK2, PGAP2, KCNIP4, DIAPH1, TMEM192, OTUD6B, VIRMA, NIPA1, CWF19L2, NHLRC2, DHX58,
UBE2R2, DPP8, KLF2, CDC42EP2, RPE, MIR4263, WAPL, CAB39, EXOC1, SRFBP1, SRP72, ZNF652, ESF1, ISCA2, ITPRID2, ASAP2, ASB7, VPS26A, AANAT, ZNF148, ARL6IP1, PLEKHB2, CSNK1G1, ZNF26, PPP1R26,
XPO1, ETAA1, SASS6, PLAA, SNX16, GIGYF2, PCGF2, ZNF888, GGNBP2, NFAT5, GREP1, PAQR7, NIP7, PSMC3IP, CISD3, RNF4, TADA2A, HOXB7, ARHGAP23, IFIH1, ERRFI1, ATAD2, MED13, CD274, MTERF3,
LLPH, ARHGAP5, TMEM123, RMI1, WDR76, PXN, ARHGEF26, SPAG1, RUMY2, APEX2, WWC2, PATJ, LYAR, ODR4, SP3, HECTD1, GEN1, ACSF2, MYOF, PHLPP1, FOCAD, FAM135A, TRMO, XPA, C11orf68,
ATMIN, ZNF623, FLJ32255, RETREG3, ZNF106, LOC100130856, G2E3, INO80D, PTBP3, TNFAIP1, TAOK1, COPS5, ADK, SNORD95, ABCA11P, SH2D3A, PCGF5, NAA50, GRAMD2A, DDX6, NEK2, MTRFR, FAM111B, KLHL11, GPBP1,
RIPK2, CHMP5, ADAM10, KRT8, TOB1, TLCD4-RWDD3, VAPA, RAB21, ATR, JADE2, CSPP1, TJP2, FICD, DNTTIP2, IAH1, ZFP91, NCAPD3, LOC100507656, FAM86FP, FBXO3, PARD6B, SMC6, RDX, MYO19, BRPF3,
ILRUN, MYO9A, TMEM216, RASSF3, ABHD10, ZNF805, ZFAT-AS1, SAMD12, CKAP2L, WDR77, ZSCAN29, IFIT5, BMAL2, MRPL45, DNAAF10, TXNDC12, PGM2, EEA1, SPOPL, RNMT, TYW5, RAB2A, AP1G1, KLHL36, CREB1,
NFXL1, RABGAP1, ANXA2, QNG1, TAF15, TYW1, GIPC1, DDX47, NUP37, DSN1, DNMBP-AS1, MELTF-AS1, UBQLN1, KCNQ4, C18orf54, CGN, ORC2, NEIL3, TSLIG3B, ZNF185, LPP, TICAM1, TAF5L, AAMDC, ITCH,
AQP6, PAK2, EIF2AK2, INO80, GCOM1, ZSCAN12P1, CCNB2, CLOCK, KIF14, SLIRP-OT1, NUBPL, CIMIP2A, LNPK, CYFIP1, AMOTL2, MATN2, SUMO1, LCT, DBF4B, ORC1, DCAF10, FAM111A, FANCB, SLC17A5, ADCY7,
SOCS7, CNOT1, LOC728323, MAP3K2, DCLRE1B, MIMS1, NACC1, TNIP2, SLC44A2, CEP20, FLVCR1, JCAD, ELOC, FUBP3, NSRP1, SNORD16, FCHO2, TBC1D23, BTBD8, LRRC20, SLC71A1, ZFYVE9, KLHL2, BTBD10, ZNF675,
PLAU, EHD4, SH3KBP1, TNFRSF6B, DDX60L, CNNM2, ATP2C1, CEP44, SAMD9, TMPO, KIF18A, ZNF146, ZBTB6, GALNT7, LOC100506114, ALPK1, TMEM87A, PLK2, ZNF823, ZNF670, SRGAP2B, RPGRIP1L, FAM91A1, MAP3K21, RAD54B,
TACC3, CCDC93, UBE2K, NCEH1, ZNF562

Low expression (747):
STX8 MIPEPP3 CCT6B LOC100507306 ATP6V0B HSD11B1L LINC00999 PBRM1 HECTD3 SCUBE3 EP300 NT5M DRC3 GRK4 DICER1-AS1 LOC646471 ZMYND10 LOC100506679 PCAT6 NNT PTENP1 RAB24 IKBKB CCDC40 TGFBR3L
PITPNA LOC90834 BLMH SLC26A6 PPIEL FAM229A LOC100506804 BRF1 ZFP69 LINC01547 AKT1 STRIP1 LRP4-AS1 MTFR1L MIR1182 SNORD59A PDE4D CHKB SNORD101 DOCK11 COL11A2 PPIL2 ANKRD54 SLC7A7 SLC4A7
HCN2 PFKL ARHGEF25 FMO5 LOC100652972 IDH1-AS1 LOC100653137 GPC2 WDR25 HEMK1 INTS11 SYT2 VWCE C2orf81 CHD5 GOLGA7 C20orf204 GORASP1 INPPL1 ZNF25 UROD NPRL2 NEK10 LOC100506459 CDH23
RNF8 ZNF436-AS1 WDR88 SNORD69 SRPRB GNAZ KLC4 ACSBG1 SMAD9 SLC25A18 LAG3 LRP4 MARCKSL1 COL9A2 LINC01089 DCAF13P3 PEMT C1orf52 USP48 GGA1 NRG4 IP6K2 SGSM2 STK11IP SLC1A4
CHKB-CPT1B SPRED3 SBF1 RERE MRPS23 ATP8B5P KLC1 CREM RBM5 TCEAL3 SEMA3F-AS1 IL11RA CTAGE7P ZSWIM7 SLC2A11 SPON2 SUGT1P3 MSI1 ZBTB17 ERI3 LSS LINC00933 NDUFS5 GATD3 WEE2-AS1
MIR1281 EVL WASHC2A SARS1 COL7A1 LIAT1 RALGDS BTBD6 DLG4 IFNAR1 SNORD45B PI4KAP1 ACAP3 GABARAP MAP2K6 KCNIP2-AS1 EWSR1 SLC25A20 UQCRC1 MYO1H PI4KA LOC100130219 ACADM LOC100130428 TSPYL4
MIR4453 ADGRB2 FAT2 ANKZF1 DHRS4L1 ACADVL PGD AMIGO1 TBX19 DPH1 CLYBL CEBPA LINC00324 IPO13 C14orf119 MTHFR SLC2A1-DT KASH5 DHRS4-AS1 ECH1 TOM1 KLHL17 LOC729737 SPATC1L LOC644961
ADGRL1 COX11 CIDEB P3H1 MIR4690 RRP1 MKRN2 CFAP410 DDX24 LOC100128908 EOLA1-DT ALKBH5 LOC100506674 TMEM234 ZMYM6 GNAS CEP162 UBE2Q2P1 LRRC41 CCNT2-AS1 MST1 PITRM1 CAPZB LOC100128416 ZFYVE28
MKS1 SGSM3 SNU13 RABEP1 MUL1 SNORA48 OXA1L TBXAS1 DCP1B ZNF18 TCEA3 ABCD4 MUSTN1 ZCWPW2 CCNL2 LOC100507373 DNAJC28 MTA1 TPST2 PITHD1 RNF31 ADHFE1 PLCB2 SCAND1 POFUT2
ESS2 LRRC47 RNF123 POMGNT1 AGAP6 RNF146 ST3GAL3 H2BC20P TTLL1 SLC60A2 CLCN6 KLB NSUN5 ZDHHC4 PSMB5 UNC5B GPN2 KDM6B PRORP COMMD3 H1-10-AS1 SLFNL1-AS1 MST1P2 SLC9A5 LOC100132287
ARRB2 ATP5IF1 LOC100128164 PKIG TMEM167B MUTYH PLA2G6 PKD1L1 SMAP2 SELENOW KDM2B GLT8D1 NNAT MAFG-AS1 LSM10 KCNIP2 MYEF2 DQX1 CLMP LRFN1 TMEM240 DGCR6L FOXN3 NPPA-AS1 TCEAL8
ADPRS PLCB1 GPM6B PLRG1 SCPEP1 SLC66A1 NOL12 MPST DVL2 UCKL1 DCDC2B TUBGCP6 ZNF248 SEPT5-GP1BB TCAIM B4GALT2 AHI1 PITRM1-AS1 RASD1 LINC00652 LRP3 ZMAT5 VAMP2 MARK3 PPM1M
TCF7L1 LOC100129033 NAT14 CACNB2 C14orf93 SSBP3 CFAP298 MIR4754 GNG5 EFHC1 TFR2 ULBP1 CHD3 GNRHR ZNF70 PTCH2 SF3B5 NICN1 SNORD18A ATP5PF DNAJC8 TBC1D22A SESN2 JAGN1 CD99L2
SAMD14 PACS2 IFT172 C2orf72 CENPT PPP2R5B DHRS4L2 PANK4 SRP54 TRAPPC6B WDTC1 TFAP2E LYSMD1 TEX22 SPEN-AS1 PLEKHO1 TXN2 LOC100130357 U2AF1 CRYZL1 TBKBP1 MT-TL2 ATG9A NRXN2 MYBL2
FBXO41 RBM5-AS1 BNIP3 KLRG1 SNORA5C ASCC2 IQUB SHMT2 DVL3 GGN LYPLA2 PLCG1 HDGFL3 SEC24D DACT3 ARL8A KCNAB3 BOC NR2C2 FAM89A SETD4 SUN2 PRPF18 ELMOD3 DLX1
SLC43A1 SEPTIN5 MATN1 PHGDH CAPN11 KDM1A NFYC-AS1 HIC1 MRPL39 DENND6B OSCP1 WASH2P SLC25A14 SDF4 MZF1 LOC729603 QARS BRWD1 TOP2B IQSEC1 MACO1 TPT1-AS1 AMPD2 ST7L MIR4707
SH3PXD2A MAPK8IP2 ACO2 MIF-AS1 ADM2 HNRNPA3P1 H6PD BEX3 GOLGA6L5P LRRC74BNL UBL3 RNASEK-C17orf49 C2orf92 DLGAP4 DHRS4 CBX3P2 PHF23 RUFY3 TMEM151A NBPF3 NECAB3 MIR1914 ZNF154 LOC100130950 CYB561D2
RAF1 THAP7-AS1 UBXN11 TTLL13 GHDC BRD9 MIF KHDC4 SNORD38A ALDH3A2 KIF5A THAP9-AS1 MAGED2 SEC13 PARD6G-AS1 C21orf58 SLC25A29 LDHB NATD1 TTC3 RANGRF DNASE1L2 RELL2 FBXO7 BAP1
CABP7 GTPBP1 AKR1A1 ZSWIM8 SNHG29 ARL16 NADSYN1 SCMH1 CFAP119 LOC100133039 PTPRM APBB3 ACAA2 STON1 ATP1A1-AS1 PIGY BRSK1 MRPS6 HMGB1 SIPA1L2 SPATA1 RPS8 RHBDD3 ATAD3A YTHDF2
SNORD45A MCOLN1 MIIP SLC25A35 HAUS4 STK40 PIANP FAAP20 LZTR1 SAT2 ZNF358 AMIGO3 SELENOK SCARF2 SRSF4 SEC31A YBX1 LOC100505870 IMPDH1 MGAT1 PITPNM1 SLC25A11 ZRANB2 C1orf216 WHR1
ATP6AP1 PCDHB13 SH3BGR NEURL4 USP16 VMO1 RPL23AP64 KLHL25 B3GALT6 KDM4A PPOX SREBF1 TMEM253 OLFM2 ATP7B UBE2J2 SNAPC2 LITATS1 GMPPB MRPS25 SCO2 NSUN4 TRABD HHIPL2 RHBDL3
GHRL CBS NPIPA2 ATPAF1 SAMD11 NOP9 SMARCA1 MASP2 ARPC4-TTLL3 LOH12CR2 USP11 NAV1 TMEM268 P3H3 ATP1A1 THAP7 OSTC LOC202181 ANKRD13D DTX3 PCK2 CEND1 ARHGEF40 FBXO42 SMDT1
TMEM107 MRPL34 NAA38 NCAPH2 PRMT2 ELAPOR1 CDKL3 C16orf86 PODXL2 RAP2A FNDC5 NFYC SLC25A1 PHACTR1 ZNF32 PCOTH PELI2 PDK1 PTP4A2 BDH2 CABIN1 MCAT TMEM134 DCPH1 OVCA2
RTEL1 WARS1 LPXN ITIH4 SLC71A3P EDARADD FOXD2 FAM174B UCKL1-AS1 NME1-NME2 CASTOR1 TOE1 ABRAXAS1 TRMT2A PDCD2 HCG11 TAS2R68P SERAC1 BCORL1 KLHDC8B LOC100289561 LINC00115 MIB2 TTC8 LOC100131655
CTNS ZNF497 ZNF691 CLDND2 TEN1-CDK3 DCTN2 ABRACL OTUD3 ARSA MTMR9LP SNORD103B CYP2D6 PRRT1 LOC100506136 SLC26A11 ABHD6 RTCB PRRT3 PCSK4 FAM193B SCARF1 LRIG1 TMEM50B TYW2 ZMIZ1
STK4-DT BORCS6 MBIP RIOK3 LRRC40 NISCH MFSD2A PPP1R12C SGCE TBC1D16 TWF2 KDM5B ACOT7 ZNF593 MYL6B IRF7 SSBP4 TTC16 TMEM59L TOP3B REEP1 USP13 SMG6 FBXO10 EEFSEC
UBB TEN1 B3GAT3 MICOS10 MIR4271 ARNT2 QPRT NOP53 MIR4442 VPS35L SESTD1 UTP18 TATDN2 ZNF704 PDZD4 B4GALT7 PCID2 PUSL1 TAB1 THTPA GPATCH3 MED9 PRR3 HTR2B EIF2B5
MIR4793 AHCYL1 DHRS13 PGM5P2 KLHL22 ZZEF1 CALCOCO1 ZNF76 LAMTOR5 PSTPIP2 CCDC12 JOSD1 PHYKPL NPHP4 RBM4B ALOX12 NIM1K HIC2 NEIL1 TBPL1 KDM4B PICK1 NTN1 CKAP4 LOC100506486
LOC100506473 KRABD3 PFKFB4 ARID3A RNF220 HIGD2A ARID3C RRM2 DMAP1 TLE4 NBPF11 CUL9 LAT RFTN2 L3MBTL1 LRP8 SHF A1BG-AS1 WDR4 SMARCD3 MIB1 ANO8 ZSWIM8-AS1 GYS1 PSMA6
NPIPA1 NDUFA6-DT ZNF213-AS1 CAMKK1 MCCC1 SIRT2 CPEB4 GNB4 BMP8A NCKAP5L CPT1B PRDX5 SNORD23 TACR2 RARS2 ZNF235 SDHAF1 CROCC CCDC106 ATP5PO YPEL1 STAC2
